GPR171 (Homo sapiens): relations recorded in MSigDB transcription factor motif sets

GPR171 has its expression controlled by ATF2; CBFA2T2; CBFA2T3; HMGA1; POU3F1; RUNX1.